# heme biosynthesis

Organism: Saccharomyces cerevisiae
Source: YeastCyc, ConsensusPathDB

Genes (4):
- HEM12 (uroporphyrinogen decarboxylase HEM12)
- HEM13 (coproporphyrinogen oxidase)
- HEM14 (oxygen-dependent protoporphyrinogen oxidase)
- HEM15 (ferrochelatase HEM15)
